# decreased nerve conduction velocity

Organism: Homo sapiens
Source: Harmonizome dataset HPO Gene-Disease Associations
Set type: phenotype
Association: gene-phenotype associations by mapping disease genes to disease phenotypes
Measurement: association by data aggregation

A reduction in the speed at which electrical signals propagate along the axon of a neuron. (Human Phenotype Ontology, HP_0000762)

Genes (85):
AARS1, ABHD12, AIFM1, ARHGEF10, ARSA, ATXN1, ATXN10, CCT5, CEP126, CLPP, CPLANE1, CTDP1, DCAF8, DYNC1H1, EGR2, ERCC3, ERCC6, ERCC8, FBN1, FGD4, FIG4, FLVCR1, FXN, GALC, GDAP1,
GJB1, GJC2, HARS2, HK1, HSD17B4, HSPB1, HYCC1, IDUA, IGHMBP2, KIF1B, LARS2, LITAF, LMNA, LYST, MATR3, MED25, MFN2, MPZ, MT-CO1, MT-CO2, MT-CO3, MT-ND1, MT-ND4, MT-ND5, MT-ND6,
MT-TF, MT-TH, MT-TL1, MT-TQ, MT-TS1, MT-TS2, MT-TW, MTMR2, MTRR, NALCN, NDRG1, NEFL, NEU1, OPA1, PLA2G6, PMP22, PRPS1, PRX, PSAP, RAB7A, SACS, SBF2, SETX, SH3TC2, SLC12A6,
SLC25A15, SNAP29, SOX10, SPTLC1, SUCLA2, SUMF1, TNXB, TPI1, WFS1, WNK1

Link: http://compbio.charite.de/hpoweb/showterm?id=HP:0000762
